ZFP62 (ZFP62 zinc finger protein)
Homo sapiens, ChEA3 tissue library, breast

Content: genes co-expressed with the factor in samples of this tissue

Co-expressed genes (300):
RBAK, NSD1, SPOPL, RBM12B, MED13, ZNF572, ZNF12, SP3, EPB41L5, RPS6KB1, TOP2B, ZC3H11A, PPP6R3, SIKE1, APPBP2, ZMYM2, ZMYND11, TLK2, DHX40, ZNF217, CMTR2, INTS2, PLEKHF2, GRHL2, SCAF8,
CSDE1, CHD6, ZNF627, CAND1, HMGN1, ZNF138, NRAS, TRIM37, HEATR6, HECTD1, DDX6, PRELID3B, SETDB1, KDM5B, KLHL12, GPHRB, ZDHHC20, EIF4B, BRIP1, BRWD1, RNF139, DMXL2, ZNF510, NBN, PDIK1L,
CPSF6, ATG2B, NCOA3, PPP1R15B, KMT5B, USP32, SOCS4, ZBTB6, AP1G1, MYO5C, RPE, MTMR4, COG3, NMD3, SP1, ERI2, TUBD1, ZFP1, ATMIN, NEBL, ZNF443, ARPP19, ZBTB41, TRIQK, DPY19L4,
SPTSSB, ZNF146, MREG, INPP4B, TADA1, SLC38A1, SMG8, OXR1, CPNE3, ZDHHC23, MIER3, VPS45, ZNF680, TRPM7, BAG5, CLTC, PCMTD2, CCNT2, DICER1, HIPK1, LMBR1, STRBP, GOLGA5, CEP15, MATR3,
ZBTB1, SPICE1, ZNF254, ZNF75D, ATAD2B, ZNF24, ATP9A, SRSF1, SF3B1, ZNF322, PSMD6, ANKIB1, RRN3, HENMT1, FEM1B, BAGE2, ZBTB26, TBK1, MAP4K3, B3GALNT1, ZNF140, COIL, ARID2, ARHGAP12, PPM1D,
PRKAR1A, CCDC117, BCAS2, CCNT1, AGGF1, SLC35A1, FAM106DP, FAM120AOS, RP3-382I10.7, POGK, ZNF252P, STX6, NRIP1, SIX4, PRMT6, SLC9A2, SMARCD2, BCLAF1, HLTF, ZFP90, TYW2, UBE4A, SH3YL1, PSPC1, PANK3,
SGPL1, EPCAM, FAM199X, DMXL1, SACK1B, PTBP3, FUBP1, SNX4, DDX42, TPTE, DCP2, STAG1, RAB22A, CDYL2, NUCKS1, RPL30, DMRTA1, ZDHHC21, ISOC1, ANKRD18EP, ZNF845, SETD3, LRRC37A16P, RPRD1A, STYX,
ZNF84, LEO1, CREBZF, NUDT12, THOC7, ELK4, RALGAPA1, AP4E1, GPD1L, SLC25A24, HACD3, ASB7, NRCAM, UBR3, GAPVD1, TOPBP1, PLCG2, LRRC1, ZBED6, CDC42SE1, RBM27, ZNF239, PGGT1B, CCDC47, RMDN1,
ZNF148, PIK3R4, ATXN7L3B, ZNF354A, EMP2, GTF2I, OCLN, SLC39A9, TSPYL1, TDRD5, OTUD6B, FAM185A, INTS8, CHD8, PDS5B, ESRP1, TBC1D30, ERCC6L2, SKA2, TDRKH, CCDC170, COP1, MON2, IST1, BIRC6,
SYNJ2BP, FOXA1, EXOC6, H3C6, PDS5A, RANBP17, SCAMP1, SYTL2, GPR160, SPIN1, LRBA, DYRK2, LNX2, RMND1, GTF2IP4, ATR, INTS14, CERS2, TOGARAM1, CRNKL1, NELFCD, TBC1D5, TMED8, PAPOLA, WDR33,
ZNF33B, GFRA1, DIDO1, ZNF33A, PPM1A, HELZ, ZNF484, HAPSTR1, SMIM14, IREB2, ALDH5A1, ZNF664, SLC25A36, DHX9, KLHDC2, STAM2, ZBTB33, XPO1, DNAJC13, RMP64, ZNF518A, ALG10, PARD6B, ADAMTS19, ENSA,
SLC7A2, ZNF410, AZIN1, SLC44A1, PPP1R3D, HNRNPH1, GNA13, ZNF823, TATDN1, VANGL1, DCDC2, SUCO, CDC50B, DCPH1, PRPF3, RP11-382A20.3, ZNF287, BOD1, MAP7, ATXN7, SLC2A3P4, ZSCAN32, BAMBI, WDR5B, VMP1
